regulation of transcription by RNA polymerase I
Homo sapiens, Harmonizome dataset GO Biological Process Annotations 2025

Link: http://amigo.geneontology.org/amigo/term/GO:0006356
Set type: biological process
Association: gene-biological process associations from curated gene annotations
Measurement: association by literature curation

Genes (32):
- ACTR6 (actin related protein 6)
- ATF4 (activating transcription factor 4)
- BAZ1B (bromodomain adjacent to zinc finger domain 1B)
- BAZ2A (bromodomain adjacent to zinc finger domain 2A)
- BNC1 (basonuclin zinc finger protein 1)
- CARM1 (coactivator associated arginine methyltransferase 1)
- CREBBP (CREB binding lysine acetyltransferase)
- DDX56 (DEAD-box helicase 56)
- DEK (DEK proto-oncogene)
- DHX33 (DEAH-box helicase 33)
- EIF2AK3 (eukaryotic translation initiation factor 2 alpha kinase 3)
- ERBB2 (erb-b2 receptor tyrosine kinase 2)
- ERCC6 (ERCC excision repair 6, chromatin remodeling factor)
- FLNA (filamin A)
- HEATR1 (HEAT repeat containing 1)
- LYAR (Ly1 antibody reactive)
- MAF1 (MAF1 negative regulator of RNA polymerase III)
- MYBBP1A (MYB binding protein 1a)
- MYO1E (myosin IE)
- PHF8 (PHD finger protein 8)
- POLR2K (RNA polymerase II, I and III subunit K)
- POLR2L (RNA polymerase II, I and III subunit L)
- PRR7 (proline rich 7, synaptic)
- RASL11A (RAS like family 11 member A)
- SF3B1 (splicing factor 3b subunit 1)
- SIRT7 (sirtuin 7)
- SMARCA5 (SNF2 related chromatin remodeling ATPase 5)
- UBTF (upstream binding transcription factor)
- UBTFL1 (upstream binding transcription factor like 1)
- UTP15 (UTP15 small subunit processome component)
- WDR43 (WD repeat domain 43)
- WDR75 (WD repeat domain 75)
